lambdoid septal zone
Mus musculus (genes given as human orthologs), Harmonizome dataset Allen Brain Atlas Adult Mouse Brain Tissue Gene Expression Profiles

Set type: tissue
Association: gene-tissue associations by differential expression of gene across tissues
Measurement: gene expression by in situ hybridization

High expression (734):
CLTRN CBR4 AICDA GTPBP1 SMC2 CPB1 MZF1 LEO1 GLT6D1 SHOC1 RAB4B NPHS2 PILRA GNRH1 C6orf15 MALSU1 OR51I2 SYT4 KLRG1 ANGPTL7 ZNF394 NGFR DOCK5 ABCC6 TTC23L
PTPN11 SLC17A9 RAB44 RNF20 CFAP20DC TP53INP1 CDC20 C1QTNF3 ZNF471 NKAPD1 RAB3B ABHD15 SGCD TIMD4 TMEM65 KRT7 LPAR5 ZFP64 OR2V2 DNAJC17 C17orf75 TARBP2 ZFYVE26 ENY2 ZSCAN20
CSRNP3 ICA1L DUSP22 HPSE2 TMEM39B INSRR ACE2 ELFN1 YTHDC1 TIPE1 GBX1 PLXNB3 EIF2A CGA NIPA2 C11orf65 MBD5 EPHX2 TIFA C12orf60 CACNA2D2 GPR149 PCDHA13 ECM2 SLF1
TMPO PLB1 C11orf91 ODF1 STARD5 PPARA HAUS6 P2RY6 COL11A2 KCTD20 VPREB3 PTP4A3 PGLS GUF1 GDPD3 TMEM179B OR4M1 FGFBP1 SLC22A2 CTDP1 ZDHHC11 PTPRH SPAG11B CREB1 LRRC38
ZSWIM5 SCN3A MROH6 SNX13 DLL4 OR51D1 ISG20 ADCK1 TAS2R42 SIRT1 ALCAM LANCL3 XRN2 WDR33 HACD4 HTR1A LHX6 PCDHAC1 AGBL3 PIK3C2A FAM50A CCL5 ATG9B ECT2 PRPF40B
ORMDL2 KISS1R CWH43 CNGA4 IL1B EVPL FLT3LG PBDC1 AGRP MMS22L SNX33 TRPC4 KCNK16 DSCAM AK2 DENND6A LYPD6 POLE USP37 RXFP3 TSLP TMC7 BLOC1S2 FHL5 AMN1
DNAH10 SLC35E4 PSTPIP2 CTNNA2 RABIF ATP13A1 AXDND1 CLDN19 TRPM6 FGF6 SCGB3A2 RAD51C RHBG CEP55 NFATC3 NTRK1 MID2 PDLIM5 KLHL32 SLC13A1 UNC79 AVPR1A NUP205 ZFR2 TRAPPC14
FUT7 CASP4 ATPAF2 CTRL NIPSNAP2 RALYL CIAO2A KLRD1 GAD1 LRAT HS6ST3 MEST TGDS C4orf33 ATAD3A RIPOR2 SYTL5 MCHR1 MRPS11 GNPNAT1 UPB1 RFXANK CHAT MAMSTR ATP11B
FRMD8 VPS28 ALDH3A1 RAB33B SZRD1 SAA2-SAA4 TDRD7 RXFP2 PPARGC1A LIMS1 ZDHHC17 LSM10 SOS2 CSN3 RPS6KA4 CPA5 PDGFC SFR1 NFRKB AGBL2 ARRDC3 GRAMD2B FBP2 PUS3 C1orf146
OR10P1 DKK2 SLC22A15 ZFP90 KIF3A SMURF2 SLITRK4 TACR1 EPS8L2 PGLYRP3 CHST3 PIERCE2 MRPL57 APOBR GPR158 E2F5 PLCE1 NR0B2 VWA5A CLK2 TRHR CASP6 GRK5 WDFY3 GABRG3
SLCO4C1 CRHR2 HOXA6 CXCL2 ZBTB41 PIWIL2 CDH8 SPN AMDHD1 RRS1 DDX50 NUDT14 ETFB CCDC27 PGAP1 TM4SF20 ENTPD8 ASB12 MRPL50 IBSP TXNDC17 ETNPPL TCF3 APOLD1 GTF2H3
RNF215 BMX SPHK2 PSMA8 BIRC2 ALOX15 PCNX3 COL6A1 SLC36A1 RNF38 CAPN7 CHAC1 TACR3 SEMA3A ACO1 PRSS21 REST ZDBF2 PRKN HHAT KLHL21 ISOC1 GPR65 TBCE TRHDE
IDUA SLC25A29 OR13G1 AP1M2 WTIP HAS2 KRT36 HCAR1 GKN1 ERICH1 CSMD3 POLK DNAJC19 UBE2Z TAC1 ALDH4A1 KLHL36 OTOL1 ZBED5 ANO4 STRA13 PLA2G4F ZNF804A PRC1 CNNM3
KLHL7 IFNGR2 SLC17A4 NTAQ1 LYPD3 TRIB3 LZTS1 PCDHA2 ZFP3 NAT8 MSRB3 CYP24A1 GPX5 KCNJ2 C11orf96 NALCN KDM5A TKTL1 POPDC3 CCT6A TPO H3C15 IPO9 BIRC3 MAJIN
GRM7 TRPM7 AMIGO1 C1orf162 HCCS KLKB1 PEMT PATZ1 SP4 CREBRF MARCHF11 RASSF8 VSIG2 ATG4A CYSLTR2 GAD2 LONRF3 MON1B ZNF488 SLC32A1 TMED7 HACL1 VAV1 ZNF385B EFCC1
SH3TC2 ANKRD22 UBE2E1 CD72 THEMIS ANXA9 GLP1R MYD88 OR8H1 SPACA3 CLIP2 JAM3 ALOXE3 ARHGEF6 SERPINB9 ADH4 INSYN2A NPRL3 FGFRL1 CALR3 KMT5B ODAD2 GRK6 RECQL4 DNAJB9
DRC9 PRPF38A SLC45A1 SERAC1 SAP18 CKLF SAR1A MIX23 PCDHB11 CD79B CCNK SLC35F1 C4orf36 NUP214 SYNPO2L TMEFF2 TAS1R3 CLIC4 DYDC2 PHYHIPL CTH TPD52L3 PRKX GATC ALDOB
PTPRS FANCD2 LRRC55 ITGA8 CHST9 RFLNB ARHGAP42 DCX ZNF296 IL17F ACSL5 DALRD3 BARD1 GTPBP2 LRRC19 SLC44A2 KNTC1 PLIN1 WFDC9 GFRA1 FNDC9 ZNF408 MFSD1 ZIC5 ZMYND15
CPXM1 SNX29 OR51F2 GDF15 PABPN1 PDGFRA SNAPC3 NRP2 PIGM SEMA3C USP27X DDX59 PSME3 GZMA TWNK ADAMTS10 ANGPTL3 PENK CCNYL1 ZBTB20 P3H3 ASB15 LINS1 VPS51 TNFSF13
MDC1 DIAPH3 SLC7A6OS TNFSF15 GLCE DUSP10 LYPD4 OXGR1 CIMAP2 CNN2 GPRIN3 CCND2 PCDHA3 ZSCAN21 ACADVL CNTN3 WSB1 XPR1 DPPA2 FREM2 RNASE13 MARCHF7 CSF3R GUSB NXPH2
FBXL18 TATDN3 OSBPL2 GMPPB DISC1 AP5S1 CHRNA10 NARS2 TLL2 VPS52 ANO1 TMED6 LOC101928991 TP53 PPIG SERPINB2 MAU2 DRD5 HMGN1 UBP1 CHD8 ARHGAP30 MIPOL1 RASGRP2 RIC8B
NMRAL1 MAP1S SLC18A3 LENG9 WT1 ELMOD3 CD300LF ALX3 DNAJB13 AOPEP ATP4B TMEM81 PLAUR GRK1 FDX1 REG4 NUDCD1 PDE6H SELENOO OPN1LW UCKL1 AGL KLHL18 SMNDC1 C5
RUNX1 BPIFB4 TBPL2 FHL1 RHBDL3 BLTP1 ADAMTS16 SMG6 PLEKHA8 ARMC10 ATG2A STK26 PTGR2 FBXL7 C14orf180 MXD3 RERG SRSF1 SETD5 RAB31 ZNF423 MAGOHB GABRR2 MYO5B PECR
NAA30 TRPA1 ISL1 STAB1 TMEM273 SLC35F4 CSN2 GULP1 OR1M1 ARHGEF16 PTPN1 ARHGEF28 EFHC2 SHOC2 GPATCH2 RBM19 TRIM40 MAK UNC45A KIF2B MN1 ADAM12 NRAP CHRNA2 BUB1B
MYT1L ASB7 EPPIN PLK5 PTPRG PSAPL1 PFN3 ANKRD39 TIAM2 CAPN6 CYB561D1 SEM1 MSLN SLC6A1 MRGPRE MRPL1 MACO1 AKAP7 CARTPT PPP1R3D MED11 FASTKD2 ONECUT2 RFTN1 GDF5
TMEM131L WFDC1 ATF4 ZKSCAN2 DYNLT5 FAM174C LMBR1 SH2D7 PLEKHH2 AADACL4 RXYLT1 CSPP1 CGRRF1 REV3L GRIP1 SUPV3L1 OXTR MMP16 PIGY CCDC154 ADAM21 RAB9A C1D LGALS12 RSPO4
NR2F2 LGSN BMP4 BTG4 KAZN COQ4 OXSR1 PRIM1 UTP15 LTBP1 NGF SLC6A19 ZBTB35 SLC25A19 SLC16A3 SF3B2 EXOC3 UPK3B ZNF565 UBR7 ZNF182 TEX47 KIZ LIG4 FSIP2
EIF2AK2 SLF2 NUDT2 ALPK2 CRK MEGF10 COX15 NXPE2 NTSR1 CHST7 ARHGAP28 PLD5 SMAD5 CNOT6 AQP8 ZNF726 ETV4 IRF8 ZNF616 NEU4 WIF1 MYO15A MS4A7 BBS4 PRPF38B
ADAM17 GPRC5A TAFAZZIN CTPS1 CPLANE2 BAK1 TSPAN4 DYNLT3 SCARB2 GRID1 AKAP8L FANCL BICC1 NTPCR QPCTL DTL WNT7A TSHR TEDDM1 SH2D6 ITGB3BP VIP RAPGEF3 AGGF1 FSTL5
POLD1 PPT1 HOXB13 TEX22 SPAST CEBPA PCED1B GDPD2 TMEM238

Low expression (813):
CD40, LIN54, SI, NPL, CCDC8, TMEM62, MAPKAPK3, MRPS24, SLC60A2, ZNF638, KRT31, KCNA10, DCP2, CCDC191, CCDC178, RGS18, STAP2, TCF23, SPDYA, UBE2B, ITGB3, MYORG, IFI35, CHCT1, RHOU,
MAGEB18, BCDIN3D, MAGEA10, TLX3, STAG1, SLC25A20, TMEM37, ITPKC, PRDX4, DDX56, CGAS, FBXL9P, BPIFB1, NXPE3, TIMM10B, LRG1, NR6A1, SLFN12L, LRRN4CL, AFF1, IQUB, MRGPRX1, FITM2, DSN1, PPP4R3B,
SCEL, MON1A, DNAI1, PARD6A, PRKAA1, LATS1, RHOBTB1, SVIL, SALL2, SNX7, COASY, XKR7, SLC28A2, FETUB, B9D2, HNRNPH2, EPG5, ZBTB11, CYP1A2, ANKRD9, CFAP276, NR2F1, CCDC102A, TMIGD1, RAP1GAP2,
SMYD4, CABP2, SARM1, KCNRG, DCPH1, LARP6, FLNC, ROMO1, ICAM4, ATP2A3, PSMD11, ALKBH2, DAXX, TGIF2, DCAF6, ADAMTSL4, MLEC, FNIP2, PDCD11, NANOG, VSIG1, DTX3L, TAMM41, SEC14L3, STAB2,
GIMAP1-GIMAP5, CRIPT, CHCHD5, S1PR4, SPOUT1, ITIH4, RWDD3, C2CD3, PSMD7, IDI1, PLEKHO1, IL12RB1, LRCH4, TERF2, KRT27, FIBIN, OR7C2, ZC3H8, DCPS, IL12B, ALOX5, CALU, CTBS, SLC13A4, GINS4,
RXFP4, VNN1, AMMECR1L, PTGIR, GLRA4, MLYCD, EID2, EDARADD, SACK1F, FAM78A, ADAM33, C1QTNF12, SDSL, SLC16A1, VGLL4, CYB5R4, COLEC11, H2AJ, FAM124B, CCDC174, TBC1D22A, COLGALT2, CLDN18, UBE2R2, ACTRT2,
CAPN3, RPGRIP1L, C1orf198, ADIPOR1, PTPN22, DCAF5, PHF21A, LCAT, NAA20, UBA3, TTC9C, NSUN4, CELA2A, TXNL4B, FMC1, TRMT13, TCF19, TMEM106A, TIMM17B, HFE, ARRDC2, UGT1A4, EXTL2, SLC27A3, CSRNP1,
EVC2, KIF6, DOCK7, SLC3A2, GNB5, TFDP2, PARP10, ZNF18, LSM14B, S100A1, TTF2, HAGH, CEP85, LYSET, ARHGAP44, DPCD, RNPEPL1, CCDC33, CHDH, ZNF217, BRI3, TSPAN12, AK3, PELP1, FOXR2,
TRIP6, PLCZ1, PAPOLB, LCORL, LIG3, GREB1, TNMD, TRNAU1AP, ACSS3, SPOCK1, COL8A2, PARP14, WDR89, ABCB6, CLIC3, MARCHF10, NDUFB3, HLCS, UBE2G1, TEX2, COL8A1, SLC41A2, LETM1, TAB3, ITIH1,
YEATS4, YOD1, RS1, CARS1, SNRPB2, NUDT12, RNF19A, USP18, AEN, NAPSA, HNRNPA2B1, GHSR, SAE1, SERTAD3, HPS6, GPR183, SFTPD, ADGRF3, TECRL, FGFBP3, HOXD1, METRNL, SUGCT, RHBDF2, ACSM3,
PPP2R3C, TMEM60, SYCN, RMDN2, SNX2, PRMT7, ZC3HAV1, B3GNT4, CLVS2, TXNDC15, AGTR2, RHOD, C1R, HDHD2, TAF7L, IRAK4, CCDC148, CD55, ZNF322, TMEM230, STARD13, FAM171A2, OTUD7B, SPEF2, PXN,
CRP, TOMM22, TTI2, SSNA1, MYO7A, SKIC2, RTN2, PAX5, SMCO2, OSMR, SERINC2, PI15, PAX4, PLA2G5, C2orf68, NAALADL1, RGP1, TM4SF4, TMEM14C, SCARA5, GBP4, FSD2, PRICKLE3, STPG4, DAZAP2,
CCDC198, GALK2, DNAJB14, SRP54, GEMIN6, BCL2L13, GPR132, AP3S2, LIPI, TRIAP1, G6PC2, SAMD11, CCNA1, PFKFB4, CRISP1, NUP62, ATG7, GGH, ELOA, TEPSIN, KANSL1L, CDK2AP1, LRR1, TNKS2, BFAR,
PSMB3, AIMP1, HS3ST1, SPPL2C, CDR2, MYLK4, FKBP7, RNF112, TNFSF12, SLC38A5, GAS2, PLAG1, PKD2, LYRM1, GLE1, FAM178B, PRRG1, MZT1, ERCC6L2, GGCT, SHISA5, NIM1K, PIGG, ST3GAL5, TEP1,
KRT80, TRAPPC1, EEF2, SH3BGRL2, ELOVL4, SORD, URB2, MRGPRF, ANTXR2, STAT5A, ITPKB, CAV2, HYCC2, FCMR, SUSD1, PUS7L, MGST3, TANGO6, CPSF3, C10orf71, NLRP6, C1orf159, REL, LNX1, RPS6KA6,
ANKRD33, PARP16, FSAF1, PSCA, ACBD7, TRMT5, ZNF623, MELTF, SLC1A2, MESP2, PAQR9, SLC27A5, CHMP2B, PSD4, PABPC1L, GCDH, TMEM208, TAS2R39, SPG7, CRLF1, TRIM54, SPAM1, TRMT1L, WDR70, IKZF5,
MME, TMEM217, LRRN4, AIRE, TLR5, PCBD1, MTPAP, RIPK1, PIBF1, TPST2, TIPRL, SPACA9, MRPL55, CDA, CCR7, BRAP, TUBB1, AREG, STEAP1, IER3IP1, CA5B, INSM2, ACOX2, UGGT1, SASH3,
SLC25A22, NSMF, MICU1, NUMA1, FBXO43, TPP1, OCA2, MINDY1, PAX2, PIN1, FBLN5, ZNF526, CIPC, KPNA3, RDH5, CSNK1D, GDPGP1, MKNK2, CYB561, TRIM28, CPS1, MRPS21, JAGN1, C1QL4, PCDHB2,
CASP16P, CKMT2, EDEM3, MBD1, ZFP36L2, PLAA, SNPH, C8orf33, MREG, CFL1, ARTN, SGCG, TLN2, SYT15, SLX4IP, PDLIM4, RBMX, AGMAT, C1QBP, BABAM1, HSPB1, JAKMIP2, TBC1D2, NMNAT1, CHRNA5,
BCHE, OSBP, OSGEPL1, LUZP2, PSMD13, CXCR6, FAABTP, TMEM98, FGD4, PDRG1, IGF2BP2, MRPS34, DHX16, ZBTB4, TRAPPC2, TAT, DHDH, HPS3, PEX13, PTAR1, MROH9, VAV2, IL24, RABL3, GPAT2,
TBC1D31, PSMD10, ACSM4, RFX7, GORAB, COX6B2, WASHC5, INPP5E, ASIC5, DDX20, CLDND2, PSRC1, SQLE, SNX12, EYA1, ECM1, YWHAH, OR52J3, PKLR, SCX, DTX2, ULK4, DND1, BUD23, SLC36A3,
TBC1D23, FZD9, TUFT1, MFAP1, KCTD14, BFSP2, MBTD1, UCK2, LRRC75B, NOL8, POLA2, SNF8, C2orf80, SPTY2D1, HEYL, FCGBP, SHISAL2B, LTBR, SLA2, POMT1, CSGALNACT2, ABHD14A, QRICH1, WDR62, USPL1,
PNPLA3, PUS10, HS6ST1, ERC1, SLC7A8, OR6A2, CLN8, SPATA33, MTCH2, AGPS, FAAP24, GNG3, ABCC1, PSMB9, SGO1, MTUS1, RBFA, CNTF, RHOV, PLEKHO2, DMGDH, AGAP1, FAT4, OR51E1, FAM199X,
C5orf15, MST1R, CUL9, SPP2, SYT9, KIF26B, PMS2, BLZF1, MYO5A, AGFG2, UMOD, RADX, YRDC, CCDC17, TERB2, TOPBP1, STEAP4, KRT32, CD177, TTBK1, AMER1, SRL, MYBPHL, CIMIP6, MUC20,
ABCD2, SYNGR1, KLB, FOXD2, CAPN9, EPPK1, MUTYH, DELE1, SATB2, FAM216B, PSMF1, MAPKAPK2, MPV17, STAP1, TEX35, PGBD1, POFUT1, LOC728763, TEX30, PDHA1, SV2B, RFC2, PRSS12, PHOSPHO1, PTTG1,
TMEM45B, TNNT2, CDKN2AIP, SNAP29, TSLIG3A, FKRP, DDIT4L, NOX3, RNASE2, DESI2, KBTBD3, TAOK3, DHX37, FUT2, PTGR1, NPM2, UBE2E2, PDGFA, WNT10B, GNA13, HTRA2, IFNA4, GPR151, WDR7, C1QTNF5,
ZBTB18, TPRG1, SMTNL1, CCDC22, TFAP2C, LRRC32, INSR, TSC22D2, TRIM33, RBP2, SPIRE2, NKAPL, PODN, DCBLD2, OTUD6B, RAB4A, NHSL1, ZNF507, CARMIL2, CNDP2, GTPBP3, GADD45A, GTPBP10, DIRAS2, TRAPPC6B,
BORCS8, LPO, EDN3, GCM1, TRMO, SOAT2, CBY2, SIN3A, LOC101928220, TMEM221, CIMIP2B, SMARCC1, SIRT5, COX18, CCNB2, SUGT1, RASA3, ERCC3, OSGIN2, SMCR8, TAGLN2, TEX11, LSMEM1, EPS15, PRPF8,
ZNF469, TXNL4A, HEATR5A, PHTF1, TUT4, GXYLT2, RBM38, SLC25A53, SYNRG, SLC22A12, TGM1, AZGP1, TCIM, SAMD10, GRIPAP1, MRPL52, HOXD3, MRPL24, ASF1A, FAM89A, YBX3, CCDC122, XPOT, ETV1, STMN3,
RANBP17, DSP, MED18, TAS2R16, POLR1F, ARFRP1, VPS18, CST9L, ZSCAN29, TWF1, RASSF5, NID2, ASGR1, RBM47, CPD, NMI, MYO5C, URB1, RPL27, BMP15, RBM46, WDR31, NAPG, RNF182, PRSS33,
CCDC43, ANO10, MARCHF5, AHNAK2, ADRB2, NEU1, WDR44, TAF1C, SCNN1B, ZNF473, CSAD, ISL2, AMPD1, HOGA1, KCNS3, MICAL2, CITED2, FOXO4, RBPMS2, PDE6B, DNAAF2, AP4B1, DIABLO, SH3GL2, MRPS18C,
WEE1, POLR2G, STARD10, LRRC73, DOCK11, CTR9, RAB11B, SLC38A11, LAMA5, UNCX, KLHDC9, NAXE, APAF1, DDX54, TMEM154, GNAT1, MRPL53, FILIP1L, CFAP52, ITK, SIX1, ZNF787, GDI2, HMX2, NXN,
COMMD9, COMMD5, TRIM31, DNAJC28, KCTD18, SEC23IP, DDX11, RGL3, IFNB1, JADE3, TFIP11, ZFAT, UBE2W
